Factor: Dgkepsilon (Diacyl glycerol kinase epsilon)
Species: Drosophila melanogaster
Database: GTRD 18.06
Method: at least one ChIP-seq meta-cluster of the factor in the promoter, -1000 to +100 bp from the transcription start site

Bound genes (2134):
Gprk2, asRNA:CR46044, Sptz, Daxx, c(2)M, orb2, pyx, CG11898, swa, lncRNA:CR44285, CG15905, temp, MED15, CG7080, asRNA:CR46082, CG2100, Fam92, SCCRO4, Fatp2, mew, CG31869, mts, Coa7, asRNA:CR45868, Cyp9c1,
CG9117, Dsp1, Mur2B, RpLP0, CG4598, POLDIP2, CysRS-m, Paics, Sec6, Fsn, hdm, CG2211, CG3655, FBgn0265189, Calr, CG4592, CG4860, CG42260, Noc1, pes, CG5131, px, lncRNA:CR43857, UQCR-14, TrxT,
Ten-m, CG31550, Wdr24, out, Dbct, CG34289, Tnpo, RpLP0-like, PGAP2, fliI, l(3)L1231, sofe, CG7950, chas, Myo95E, Sfxn1-3, CG5001, RpS25, CG3603, Fas2, CG31789, RhoGAP16F, Fhos, tRNA:Tyr-GTA-1-8, CG13082,
Arp53D, CRAT, clu, CG18809, CG13018, Pex10, Adk2, AP-1mu, CG33332, Rcd2, CG5846, spict, Icmt, MED27, mrt, Nup35, PpD3, RpS21, rush, tral, Z600, Vha16-5, U2af50, dUTPase, eIF2Bbeta,
Hap40, asRNA:CR43257, chb, eEF2, blw, Tpst, CG11523, Setx, 140up, FBgn0052226, CG32176, CSN5, lncRNA:CR45355, Pdrg1, tai, Cds, lncRNA:CR45478, RpL41, asRNA:CR11538, Vav, Ubc6, ND-MWFE, mal, Sema2b, Hexim,
alien, CG5554, Max, RpL31, Syx17, Pdp, Tina-1, Mic26-27, Mks1, CG8613, Sfp26Ad, Rab5, scat, AnxB10, MESR4, Jwa, brun, Hexo2, snoRNA:Psi18S-1275, comm2, cue, bip1, spn-A, nej, Helz,
CG7536, Argk1, pico, CG3552, eEF1alpha1, IntS6, pont, ZnT77C, Usp12-46, RluA-1, CG31224, CG33170, FBgn0262511, CG7627, CG9004, RpL27, CG7110, Muted, bves, mgr, Spec2, puc, Shawn, CG7386, CG44774,
THG, CG3342, Uhg4, RpS29, E(spl)mdelta-HLH, PPO3, CG7943, snoRNA:Psi28S-2444, CG7992, AspRS, CG5805, CG10479, Ccz1, tutl, Ino80, CG31548, Smyd5, Svil, CG46339, mRpL18, sm, lncRNA:CR43431, Su(z)12, mnd, eIF2A,
CG13689, Dp1, eIF2Bdelta, mRpL34, gwl, L2HGDH, Polr3H, CG14207, Nak, CG2063, CG2004, CG4658, RpL37A, Asator, cpo, Amun, CG13605, Sc2, Smg5, mRpS23, Mppe, lncRNA:CR46006, Rbbp5, CG44000, PIG-A,
loh, CG14805, Aptx, ArgRS-m, l(1)G0320, armi, lncRNA:CR46229, CG17726, Rubicon, Sdr, Vps50, stg, CG8067, RpL17, CG12118, snoRNA:Me28S-G2173, Ubi-p63E, Syx16, Magi, Wdr62, dod, CG15111, CG17036, pix, SsRbeta,
asRNA:CR45281, Ykt6, PNPase, CG7737, Ufsp1, TH1, stumps, papi, CG10147, CG11151, CG43346, Dpy-30L1, Dpit47, CG7381, CG2528, asRNA:CR43933, shep, msi, CG5776, Gbs-76A, FBgn0035987, snoRNA:U49:66Db, mgl, CG34231, orb,
CG9147, Kal1, RpL7, GlcAT-S, bun, cin, CG30159, nesd, mei-41, ND-24, CG2258, RpS15, P5CDh1, RpL4, betaggt-I, Bem46, CG8892, pre-mod(mdg4)-V, Aef1, snoRNA:Me28S-G3255a, CG9886, lqfR, CG11695, Acn, CG8034,
CG42232, Rb97D, ND-B17, snoRNA:Or-aca5, Gen, Sqor, CG1271, pug, RpL13A, sloth1, RpL37-1, Zfrp8, RasGAP1, Ssl1, drl, yip2, C1GalTA, CCT8, CG8490, tou, Ip6k, CG5674, IleRS, CG14860, sti,
CG42353, CG15120, bigmax, Cdc37, CG16974, Charon, CG13126, TfIIA-L, Karl, Pex11ab, HP1b, Cyp6u1, CG45544, Mrm2, CG6983, CG34417, alphaSnap, mei-38, Eip74EF, Hmu, Taf5, Rbp1, CG14965, CG4593, Csp,
moody, lncRNA:CR43837, DNaseII, RpS7, POSH, Pgant1, lncRNA:CR43399, Piezo, CG13631, CG4199, blow, FBgn0028336, Acat1, Sclp, rdgC, CG4042, dnc, SoYb, Srp72, pck, CG8858, mir-2496, cnir, Syx4, EMC3,
CG3902, lncRNA:CR45375, Mrtf, Gyc76C, CG3308, CG14100, Epp, Hsc70-4, TwdlU, CG1635, CG5515, NaCP60E, Mkk4, tRNA:Ile-AAT-1-9, CG10165, RpS20, CG8353, CG13887, CG33946, p115, Alg1, Acbp1, CG31075, FBgn0035416, Sec22,
Gmap, Npc2b, Ggamma1, GstE12, RnrS, Cbp20, Mkp, CG12016, pre-mod(mdg4)-E, mu2, pds5, slim, asRNA:CR45827, CG18549, Gdap2, Kr-h2, CG42726, yps, Rab21, asRNA:CR45682, CG6693, Sry-delta, Cdc50, lncRNA:CR43716, CG4049,
Hasp, lncRNA:CR32636, Mon1, CG10628, Psa, Ir94h, l(2)k09848, snoRNA:Psi28S-1175a, GstT4, RecQ5, CG31643, Tasp1, tefu, aru, CG42497, CG43814, CG34195, CG13896, stwl, Lpt, CHOp24, AMPdeam, Ptpa, EloB, CG4497,
rt, CG43120, Alg3, Got2, FBgn0266526, CG10898, Nhe3, CG17597, twz, Kdsr, CG17271, TBC1d7, CG10211, CG7115, Hsc70-5, Gr32a, Sox21b, CG7884, Pld3, CG1896, CG7639, Jheh1, CG12948, CG8132, Ype,
Irbp, FBgn0086031, sta, Orai, ASPP, CG33155, mRpL53, CG8617, CG2540, CG45101, spidey, p53, RpL13, ver, Epac, CG17778, SpdS, lncRNA:CR43475, RpL18A, CG11857, COX8, PolE4, ball, Arl5, lncRNA:CR33218,
lncRNA:CR31044, MTPAP, BtbVII, CG42613, Hmt4-20, snoRNA:Me28S-A774b, CG12325, His2Av, CG42374, PGAP3, Ac13E, GlcT, RpL3, Mical, osp, unc-5, CG42837, Pfdn2, Hip14, dhd, RpS16, Coq3, Ndf, CG11723, Zasp52,
lncRNA:CR45906, CLIP-190, Megf8, elgi, ear, Cmpk, Fmo-2, CG3909, CG1227, CG42637, Gp93, FBgn0001974, Irbp18, bcd, Cyp6t1, CG10467, CG17249, spas, IntS4, IntS9, CG7218, Rev1, Lon, ATP6AP2, CIA30,
Pgant9, CG7071, GIIIspla2, Rad51D, CG11444, CG7246, Bro, cnc, alphaTub84B, CG3860, dl, jvl, barc, MED7, rdog, CG6511, CG2321, lncRNA:CR30055, CG8209, CG3021, CG33995, CG42588, Adck1, CG31807, Rnp4F,
kud, tRNA:Glu-CTC-3-1, Ufd4, grp, mRpS6, snoRNA:Me28S-A982a, CG15742, CG44838, CG14671, viaf, smg, FBgn0259700, CG42699, tth, t-cup, Epg5, mRpS2, mRpS22, RpL23A, psidin, Vps45, SIDL, l(3)psg2, CG12942, GrlHz,
CG14650, CG33792, snoRNA:Or-CD11b, CG15082, CG5541, CG42361, sty, snoRNA:Me28S-U2134a, CG12929, CalpB, asRNA:CR44124, DCTN1-p150, CG5757, CG7728, Pde8, Glt, Seipin, CG10098, Spred, org-1, Dus3, snoRNA:Or-CD11a, Amacr, Neb-cGP, cindr,
COX6B, CG30373, Lamtor3, Sac1, Idua, CG43102, eIF1, CG44040, ben, CG10428, snoRNA:291, raw, asRNA:CR45008, zormin, lncRNA:CR43883, CG10694, Sptr, SkpA, Myd88, CG13097, Nuak, Uba3, CR15345, Ids, S6KL,
lncRNA:CR44149, Taz, PolD1, Ogg1, E(var)3-9, HP6, CG16721, dre4, Mer, mthl1, lncRNA:CR45433, CG7083, betaTub56D, ghi, Hexo1, RpL18, Lpin, Hers, CG7632, CAP, Ipk2, lncRNA:CR44503, Vha100-2, Wdr37, asRNA:CR42254,
Cht11, Faf2, eRF1, CG17328, lncRNA:CR44635, GstT1, CG12379, MYPT-75D, CG30414, CG11041, htk, CG33932, CG14079, CG31174, PIG-Q, CG8419, CG10383, CG17075, CG8097, CG13101, CG6928, Marc, Zif, Mettl5, CG15822,
CG12170, pre-mod(mdg4)-AD, MED30, lncRNA:TS2, tzn, pasi1, Tmx3, RhoGEF4, Snoo, lncRNA:CR34335, CG3356, CG1523, CG15097, CG15027, Traf6, Apoltp, alt, CG32182, FBgn0037010, RpL19, row, CG8010, RpL23, nord, CG11593,
CG8202, lncRNA:Hsromega, Ccs, CG1607, Rfk, Rme-8, Art8, kipf, Vha36-1, Rint1, asl, CG15717, Ube4B, mxc, CG9215, CG6321, Nplp1, CG15771, prage, mtgo, Samuel, Spn88Eb, Tango10, Mfe2, Ets96B,
CG12236, Brf, Herp, CG6231, PH4alphaNE1, CG6805, E(z), Adh, Sirt6, CG31638, rig, smash, CG6656, Cog6, CG11779, CG15701, lncRNA:CR45962, Rif1, Ugt302E1, Taf13, CG7747, CG7379, TBC1D23, capu, tRNA:Pro-AGG-1-2,
CG15172, asRNA:CR46264, Elys, dsd, CG43658, Rbp6, CG1275, CG13919, TRAM, lncRNA:CR44933, RabGGTa, CG11655, CG42671, Eno, lncRNA:CR44421, veil, CG42727, scaRNA:MeU5-C46, CG3817, Dll, pre-mod(mdg4)-AE, CG9727, CG9471, wdb, gro,
rb, CanB, tRNA:Gln-TTG-2-1, lncRNA:CR44091, Bhmt, lbm, Trmt6, fzr, CG13994, lncRNA:CR44096, ana, CG12935, Gbs-70E, CG4839, CG9485, Nrt, eIF6, CG15387, RpL36A, CG18476, CG7988, Naxd, pre-mod(mdg4)-W, cher, asRNA:CR45108,
Snx21, CG3698, bnl, CG8531, Gart, CG5390, Agpat1, CG13921, Cyp9f2, CG11975, CG17982, CG13501, CG2993, Tango2, Rtnl1, CG14882, Tailor, CG17977, CG4297, CG12241, Pgm1, CG13671, elav, CG8320, PGS1,
Fkbp14, CG1105, CG7342, sturkopf, numb, caps, didum, Mo25, ACOX1, Gip, Neurl4, ND-42, CG7183, egl, asRNA:CR43463, CG3009, twf, CG3638, CG7148, comt, mRpS10, CG32075, Stt3A, shn, spel1,
Shark, CG5555, Toll-7, CG1208, CG2493, mrn, CG45065, Reps, CG43736, CG10068, tRNA:Leu-TAA-2-1, Chro, CG10555, Hs3st-A, pdgy, snoRNA:Psi28S-2626, CG33695, Trmt61, CG4820, l(3)neo38, CG8833, Doa, lncRNA:CR44546, Dys, Rcd5,
CG4408, CG3788, CG1575, piwi, tmod, MrgBP, Cap-H2, hdly, CG32161, Sys1, PIG-K, RhoGDI, MBD-like, Irp-1A, cg, ND-MNLL, Sans, Fem-1, bgcn, RpL24, jbug, Lipt2, snoRNA:Irbp-a, CG43192, pre-mod(mdg4)-AB,
CG13566, Lrt, mod, Cp190, TfIIB, RPA1, CG5910, CG4161, mTor, CG4743, CG7328, fiz, CG13742, pyd, ftz-f1, lute, AP-2alpha, rdx, Dic1, Smyd3, FBgn0260441, CG9356, gus, asRNA:CR44169, CstF64,
inc, CAH3, Tango6, Top1, CG8032, Prps, snoRNA:Me18S-C1831, Kpc1, CG12643, l(2)34Fd, ValRS, lncRNA:CR42862, RabGGTb, CG32687, hyx, asRNA:CR43243, Ugt302K1, RpL35, CG3556, su(w[a]), mir-308, ldbr, Chpf, UbcE2M, FASN1,
FBgn0050456, Orct, Pdhb, mtd, Reg-5, HERC2, svr, Dysb, lncRNA:CR44712, Ent2, CG10962, FBgn0265180, Mtap, Tsp29Fb, ArfGAP3, CG8420, CG34056, CG2126, CG11755, tRNA:Met-CAT-1-2, yin, prtp, Wdr59, Oga, VhaM9.7-b,
CG11110, Tob, Rab27, Rrp40, CG8389, CG12868, lncRNA:CR44895, Cpr72Eb, CG8526, CG4887, CG7810, Setd3, HmgZ, spi, Mec2, Uch-L5, CG4313, Mgstl, Treh, gb, Ptp99A, CG5815, Tbcd, RapGAP1, cry,
PGRP-LB, CG5916, CG6664, GNBP2, asRNA:CR45479, dgrn, SLIRP1, Tfb1, Spase22-23, CG4927, Rnb, Drp1, Hpf1, PAN3, Ten-a, CG5888, Nct, Non2, CG42394, KLHL18, NK7.1, Or9a, CG11362, CG13384, CG42526,
sdk, CG10681, CG9522, elm, X11L, lncRNA:CR43704, Cnep1r2, CG9706, modSP, eIF3a, CG11382, DEF8, regucalcin, CG42496, fws, Unr, sqh, CG5003, mtm, dpr14, CG10747, Poxm, CG43783, CG3744, lncRNA:CR45668,
CG4558, SMC1, par-6, CG13931, Oatp30B, pre-mod(mdg4)-C, Hmgs, CG3071, Polr2F, CG11076, CG33514, MAPk-Ak2, RpS10b, Gk1, CG17754, Dtwd2, Dph1, CG42694, lncRNA:CR45168, Best1, Sugb, CG8100, Dref, Obp99b, CG3437,
Pfdn6, CG11679, CG31778, lncRNA:CR45399, Sidpn, Pvf1, glo, Dp, Adhr, Sk2, tRNA:His-GTG-1-2, Coq4, Timp, CG14642, Cyp310a1, CG15118, trr, Taldo, M1BP, CG14818, TppII, Cen, Dh31-R, p38a, CG8841,
CG30349, Prx6a, AGO1, Ugalt, CG7231, CG7668, Dus2, CG18622, Ada3, CG13949, CG5188, Nup44A, waw, Kank, plu, CG14683, GCC185, reb, lncRNA:CR43287, Miro, Hr78, PIG-L, Dci, Exn, deltaCOP,
fand, jing, CCHa1-R, snoRNA:Me28S-A774a, CG10984, CG11168, CG8046, Pax, CG17104, lncRNA:CR44339, Tm1, MFS15, CG7006, nkd, MEP-1, CG6966, CG31125, D19A, ohgt, CG13933, lncRNA:CR45568, Tom7, CG7029, CG5758, DhpD,
mRpL41, lncRNA:CR44709, CG10324, mask, qsm, rau, CG9662, CG32276, snoRNA:Psi28S-2648, VhaM9.7-c, hang, FBgn0033356, CG42747, Ing5, Sod2, Dph4, snoRNA:M, AsnS, mRpL23, aos, His3.3B, tinc, btsz, asRNA:CR45264, O-fut2,
HEATR2, CG6276, CG14269, CG11089, Zip48C, GNBP3, Dpm2, p24-1, Gorab, CG32243, aralar1, CG15747, CG18661, CG3740, tsu, CG1236, uri, Atg17, krz, Rrp6, snoRNA:Me18S-A425, alpha-Spec, CG3815, RpL32, ND-ASHI,
CG18278, CG15011, r2d2, CG9948, Adgf-A2, Hsp68, MFS10, CG12268, garz, asRNA:CR44512, meigo, CG2246, Sox14, RpL28, cm, TTLL12, Liprin-gamma, Uba5, beta-PheRS, E(bx), CG8188, Pgm2a, CYLD, a, CG9890,
Rack1, O-fut1, asRNA:CR44386, trh, snoRNA:U49:66Da, aPKC, snoRNA:Me28S-U2134b, Sobp, CG1965, CG6695, Ns4, Pih1D1, CG34206, slv, CG45088, Elp4, NLaz, Syp, lncRNA:CR43126, RpS28b, PHDP, CG5946, Rpe, Atpalpha, snRNA:U6:96Ac,
CG43293, wdn, lace, tum, ckn, CG2519, sau, CG42240, CG9743, CG4707, Su(H), CG6204, CG18480, lncRNA:CR44985, Inx2, can, CG17574, Unc50, wls, SLIRP2, ScpX, Ns2, XNP, melt, imd,
lncRNA:CR44966, EndoG, CG13085, CG13204, CG32856, Adck5, brwl, Dg, mrj, Cdk4, GstZ2, Cchl, FBgn0036999, lncRNA:CR45650, ND-75, tty, lncRNA:CR44699, Neos, CG11710, CG42336, larp, CG31875, RIOK1, spn-B, lama,
FBgn0264816, sp3, dpa, rgn, Sec5, Usp10, MRP, CG42306, aph-1, Cul5, PIG-U, Wnt6, caly, snoRNA:Me28S-G980, phr, CG4496, CG12299, CG4294, RpS15Aa, Nmda1, snoRNA:Psi28S-3342, snRNA:U1:95Ca, Usp32, CG3699, snoRNA:Or-CD11c,
mdu, CG13531, Mhcl, CG11263, CycT, Cnb, lncRNA:CR44605, CG6927, Upf1, CG32115, CG9514, CG15141, Cog3, MESK2, fng, Atg9, CG15084, CG42233, cana, CG2186, C3G, Gint3, Vps52, CG9628, trol,
CG5339, CG17221, Gapdh2, ClC-a, conv, lig, CG33331, rictor, CG9815, CG2129, CG12093, zf30C, Atg4b, CG3448, CG15628, CG14610, CG34447, CG1309, Ufc1, Kah, Kmn2, lncRNA:CR42657, CG11378, CG13016, CG9747,
CG34126, CARPB, Chd1, Sec61alpha, dpr20, CG31808, ms(3)K81, tRNA:Val-TAC-1-1, tRNA:Tyr-GTA-1-7, Jarid2, CG5116, Ucp4A, CG34404, CG4709, Sesn, Hmg-2, Pis, CG9410, CG6345, tin, Tusp, Uros1, CG10660, ebi, cyst,
wnd, CG44001, CG15891, eIF2beta, Decay, coro, mRpS16, ZnT63C, RanGAP, mute, SerRS, CIAPIN1, CG32448, Su(P), pigs, RpS18, Rgl, CG2611, CG15390, Hem, Dhod, Lk6, lncRNA:CR44723, CG4586, CR45315,
Eogt, Tep4, Ac78C, Mal-A5, CG9784, Panx, Rdh1, cv-2, Bulli, Hs2st, FBgn0086080, lncRNA:CR43963, CG11357, Mtl, eIF2D, Grip71, nanos, CG12194, SMC6, RNaseZ, Aps, Rtel1, Xpd, mtSSB, Tcs5,
Pisd, CG43163, Glo1, FucTB, Mnat9, Gs2, Nepl19, CG15343, Drice, PAPLA1, jigr1, FBgn0003328, CG2915, CG14777, CG6178, lncRNA:CR43654, Pal2, Rab8, CG34038, CG10802, Usp5, LeuRS-m, Snap29, CG10353, CG10602,
CG43901, CG30383, Naus, lncRNA:CR44893, mlt, CG42488, Ttc1, CG31793, CG32100, CG13185, Vha68-2, CG14817, puml, ds, CG3032, CG12301, Nup93-2, Xe7, velo, Rsbp15, Nelf-E, CG46311, tyn, lncRNA:CR43700, CG9467,
CG1792, csw, CG2816, SelG, Idh3g, Tmem18, Duox, HisCl1, GstE13, CG5335, CG2006, CG8036, Ptpmeg2, CG2712, asRNA:CR45928, CG42542, Klc, bark, RpL26, Sarm, CG12316, Fie, Dgp-1, COX5A, Gmppa,
Arl1, sgll, RpS19b, CG14440, tnc, ebd2, CG5167, CG32318, lncRNA:CR45277, CG43103, CG3625, Lkb1, Arpc4, bbg, CG10958, Traf4, Rbf2, smp-30, CG7322, CG8360, CG2772, Ripalpha, EMC4, Nacalpha, BCAS2,
prod, CG2698, magu, CG4968, scaRNA:MeU1b-A234, snoRNA:Psi18S-1295, Pex6, Lmpt, Tim17b1, AnxB11, Ttd14, CG5098, CG9154, brm, CG12253, CG8187, sloth2, Ire1, DIP1, Zcchc7, XRCC1, Srp54k, Osi24, Edem2, Rab7,
Act5C, Larp7, CG2200, CCT3, UK114, Dbp45A, CG10638, Lsm11, Coa8, CG5611, eIF5B, Ppcdc, Dpp10, Kdm4B, CG5853, tank, Pop2, 14-3-3zeta, snoRNA:Me18S-C1096, mRpL16, HP4, asRNA:CR45305, APP-BP1, IntS11, Acp32CD,
Rs1, Srp14, so, CBP, Ncc69, CG32814, SCCRO3, cic, frc, tRNA:Gly-GCC-1-6, CG17646, CG9338, Agxt, qkr58E-3, tRNA:Lys-CTT-1-5, CG8043, Rab3-GAP, CG14441, sick, Abi, BEAF-32, lncRNA:CR45820, RpS27, GC, CG34309,
Atet, cold, SCOT, CG31176, tacc, Dnz1, PIG-G, CenG1A, lncRNA:CR44810, or, CG15237, CG14314, CG8135, pre-mod(mdg4)-Y, IKKepsilon, sni, Srp68, Uba2, lncRNA:CR44589, CG14968, CG18094, CG8306, MTF-1, RhoGAP93B, CG7806,
nrv1, DCP2, alpha-Man-Ib, CG17816, DUBAI, MetRS, CG11309, shot, tRNA:Leu-CAA-2-2, Cenp-C, nxf4, p, rumi, eIF3c, CG42524, Ranbp21, PolD2, CG30411, Polr2J, CG31650, CG32022, lncRNA:CR43650, CG42360, CG1354, snoRNA:Psi28S-1232,
Reph, CG8206, sut1, Hsp60A, pll, Coq7, CG12909, mAcon1, asRNA:CR44291, chn, CG6770, Cip4, ATPsynbeta, Src64B, mars, GILT2, CG1647, l(2)gd1, CG30010, Tim10, CG2617, CHMP2B, Lipt1, CG15892, Sbat,
GCS2beta, CG14483, alpha-PheRS, CG32767, CG31678, CG10433, lncRNA:CR44092, RpL35A, CG8908, Lip3, snoRNA:Psi28S-2949, Pyroxd1, subdued, ITP, Alh, senju, MED4, Gclc, Patsas, CG4338, CG2614, Ndfip, l(2)37Bb, fkh, Gpdh1,
Sox102F, ssx, Jhbp2, RpL22, Tsp3A, cmet, CG17896, Jon65Ai, ninaG, loj, bi, CG5096, RpL14, Tak1, mdy, Prx4, Herc4, heph, Mpc1, sgg, CG32982, CG8004, lncRNA:CR44379, Hibch, sff,
Taf4, ND-B14.5A, Karybeta3, oxt, PIG-F, Fmo-1, Bug22, Hnf4, CG9896, cag, CG3348, CG2930, lncRNA:CR43940, cora, Cnx99A, CG13390, Ttc19, CG7099, Nadk1a, CG30114, CG13807, lncRNA:CR32660, ND-SGDH, MagR, app,
rngo, Phyhd1, FBgn0265190, CG8323, CG9641, CG10600, CG11964, sds22, corolla, Nup37, Br140, Ctf4, eIF3m, CG4022, CG31381, Utx, Nedd4, D19B, CG3165, Zn72D, CG7849, Fbw5, RpL34b, lncRNA:CR44936, l(3)72Dn,
RpS2, mRpL20, muskelin, CG42564, CG7601, CG43295, Psf1, CG11638, CG1074, CG10859, anox, Phf5a, alphaCOP, Nopp140, Vha68-1, lncRNA:CR44068, Mcad, CG5500, CG42268, Gug, RpS26, usp, cuff, pre-mod(mdg4)-X, Hsp27,
lncRNA:CR44547, mir-2491, Rlip, TAF1C-like, lncRNA:CR45754, lin-52, ReepA, Alp12, CG10431, Oat, CG11858, WASp, CG5254, CG32808, Msp300, Tpi, Mob2, myd, Msr-110, FBgn0265191, CG8142, e(y)2, CG10338, GNBP1, Ldh,
scny, bowl, ed, CG1907, CG1785, CG9399, CR42875, CG6330, FBgn0025683, bcn92, Sf3a2, pod1, CG13876, Pex14, CG1632, vers, CG10804, Obp83g, Ank2, CG10194, CG33116, tRNA:Arg-ACG-1-4, PIG-C, CG12099, CG12106,
CG31262, Hsp22, CG34213, CG3253, Ca-alpha1T, CG7394, CG31855, dlt, Adsl, lncRNA:CR42794, CG2656, Phs, CG3919, ACC, mthl14, asRNA:CR46145, spri, CG15784, dlp, rut, NHP2, tfc, snoRNA:Psi28S-2562, Mau2, mus301,
CG34140, ttm50, Mccc2, CG7208, mam, CG43060, Ppt1, FBgn0266441, Prp39, Usp39, Hsepi, Rab18, CG6254, CG1971, Atg7, Rab39, CG15646, Btk, LSm1, CG3735, RpL11, lncRNA:CR45888, Clp, mRpL24, lncRNA:CR43144,
CG9981, Atg2, Krn, Rpn3, Pex16, Fntb, mamo, lncRNA:CR44636, CG17294, CG44325, fw, CG7744, cer, nebu, CG5535, Ufm1, CG15211, OtopLa, CG34221, Ae2, mir-4981, CG10413, CG12343, mfrn, CG32512,
mir-966, Afg3l2, CG3104, Rtca, CG45064, CG1662, CG43345, pippin, CG6191, CG5885, Root, asRNA:CR43470, CG13901, Regnase-1, Pfas, Pino, bbx, east, Fbxl4, CG34305, Mtch, Atg6, CG9801, Sf3b6, CG44569,
CG32452, CG3309, CG3609, Art3, SLC5A11, Galt, Cyp6a2, CG7841, tRNA:His-GTG-1-3, CG2921, Hr96, CG18128, lncRNA:CR45422, Dad1, Tsp42El, pnut, CG8079, apt, CG18418, mRpL37, mRpL10, Rpp20, tant, GV1, Hecw,
hfw, Blos2, Syx1A, Opbp, Glyp, Cht7, Dad, hppy, CadN, CG4101, Gcn5, SuUR, CG1602, CG1640, BBIP1, CG14762, Mad, St2, Usp30, CG7369, stan, Rilpl, CG7130, heix, Nubp2,
wrd, l(2)k01209, M6, tamo, CG30460, Cpr73D, trio, CG8441, blot, Pngl, prd1, CG7484, SNF4Agamma, CG8372, Nepl20, JMJD6, CG6550, CG11899, eg, Sec20, FBgn0086047, CG10077, CG9393, raskol, amon,
Taf2, pre-mod(mdg4)-U, Cdc16, mbl, Incenp, FBgn0053199, Glut4EF, hid, sprt, whd, Eip75B, Pal1, Boot, hpo, asRNA:CR44892, Mcm2, ThrRS, Hsp83, lncRNA:CR46061, RpL27A, Dph2, Sin3A, CG13850, SNRPG, CG31431,
bic, RpL34a, CG2003, NiPp1, CG45089, lncRNA:CR31840, GMF, CG1142, CG33229, sw, FBgn0050497, lncRNA:CR43988, CG17260, Aven, Polr2B, P58IPK, Arp5, Dhps, Bicra, faf, Try29F, l(3)04053, ND-51, FBgn0266452, CG3776,
CG1888, snoRNA:Psi18S-1377a, Rpp14a, Elp5, Elp6, Reck, EMC6, CG9921, RpS23
